Organism: Homo sapiens
Source: miEAA, miRTarBase mature

microRNAs (3):
hsa-miR-26b-5p, hsa-miR-335-5p, hsa-miR-181a-5p

microRNA set: LRRC17
